# syntaxin binding

Organism: Macaca mulatta
Source: Gene Ontology annotations
Aspect: molecular function
Evidence codes: IBA biological aspect of ancestor

Binding to a syntaxin, a SNAP receptor involved in the docking of vesicles.

Genes annotated directly: enables, IBA (12):
- SNAP23 (synaptosome associated protein 23)
- VAMP8 (vesicle associated membrane protein 8)
- SCFD1 (sec1 family domain containing 1)
- SNAP29 (synaptosome associated protein 29)
- SNAP47 (synaptosome associated protein 47)
- STXBP5L (syntaxin binding protein 5L)
- VAMP3 (vesicle associated membrane protein 3)
- VAMP1 (vesicle associated membrane protein 1)
- STXBP5 (syntaxin binding protein 5)
- VPS52 (VPS52 subunit of GARP complex)
- VPS54 (VPS54 subunit of GARP complex)
- STXBP4 (syntaxin binding protein 4)

Further genes annotated to more specific terms (8):
SNAP25 STXBP1 STXBP2 STXBP3 UNC13A UNC13B UNC13C VAMP2

Identifier: GO:0019905
Parent terms: is a SNARE binding
Child terms with annotated genes: syntaxin-1 binding (8); syntaxin-3 binding (1)
